GO term: chondrocyte proliferation
Species: Mus musculus
Database: Gene Ontology annotations
Description: The multiplication or reproduction of chondrocytes by cell division, resulting in the expansion of their population. A chondrocyte is a polymorphic cell that forms cartilage.
Identifier: GO:0035988
Synonyms: cartilage cell proliferation; chondrocyte cell proliferation
Parent terms: is a cell population proliferation
Aspect: biological process
Evidence codes: IEA electronic annotation; IGI genetic interaction; IMP mutant phenotype; ISO sequence orthology; ISS sequence or structural similarity

Genes annotated directly (18):
- Ccn2 (cellular communication network factor 2): acts upstream of or within, IMP PMID:18597638
- Col9a1 (collagen, type IX, alpha 1): acts upstream of or within, IGI with Comp PMID:18191556
- Comp (cartilage oligomeric matrix protein): acts upstream of or within, IMP PMID:17588960; IGI with Col9a1 PMID:18191556; IMP PMID:22006726
- Ddr2 (discoidin domain receptor family, member 2): involved in, IMP PMID:11375938
- Errfi1 (ERBB receptor feedback inhibitor 1): acts upstream of or within, IMP PMID:24550287
- Ext1 (exostosin glycosyltransferase 1): acts upstream of or within, IMP (part of bone development) PMID:20080592
- Fosl2 (fos-like antigen 2): acts upstream of or within, IMP PMID:15509771
- Golgb1 (golgin B1): involved in, ISO
- Grn (granulin): involved in, ISO
- Gusb (glucuronidase, beta): acts upstream of or within, IMP PMID:19375967
- Hmga2 (high mobility group AT-hook 2): involved in, ISS; ISO
- Ihh (Indian hedgehog): acts upstream of or within, IMP PMID:16935278
- Mmp14 (matrix metallopeptidase 14 (membrane-inserted)): acts upstream of or within, IGI with Mmp16 PMID:18022611
- Mmp16 (matrix metallopeptidase 16): acts upstream of or within, IGI with Mmp14 PMID:18022611
- Mustn1 (musculoskeletal, embryonic nuclear protein 1): involved in, IEA
- Npr2 (natriuretic peptide receptor 2): involved in, IMP PMID:17728275
- Slc26a2 (solute carrier family 26 (sulfate transporter), member 2): involved in, IMP PMID:24302720
- Stc1 (stanniocalcin 1): involved in, IEA; ISO
